Organism: Homo sapiens
Source: miEAA, MNDR precursor

microRNAs (1):
hsa-mir-182

microRNA set: Peripheral nerve injury
